MP:0000783 abnormal forebrain morphology
Mus musculus, Enrichr library MGI Mammalian Phenotype 2017

Set type: genes associated with a phenotype

Genes (69):
- Apaf1 (apoptotic peptidase activating factor 1)
- Bbox1 (gamma-butyrobetaine hydroxylase 1)
- Cables1 (CDK5 and Abl enzyme substrate 1)
- Casp3 (caspase 3)
- Cckar (cholecystokinin A receptor)
- Cdk5r1 (cyclin dependent kinase 5, regulatory subunit 1)
- Cdon (cell adhesion associated, oncogene regulated)
- Cenpa (centromere protein A)
- Cgn (cingulin)
- Col2a1 (collagen, type II, alpha 1)
- Crebbp (CREB binding protein)
- Disp1 (dispatched RND transporter family member 1)
- Dlg4 (discs large MAGUK scaffold protein 4)
- Erbb3 (erb-b2 receptor tyrosine kinase 3)
- Foxc1 (forkhead box C1)
- Foxd1 (forkhead box D1)
- Galc (galactosylceramidase)
- Gli3 (GLI-Kruppel family member GLI3)
- Hesx1 (homeobox gene expressed in ES cells)
- Hhat (hedgehog acyltransferase)
- Hhex (hematopoietically expressed homeobox)
- Hira (histone cell cycle regulator)
- Htt (huntingtin)
- Ift88 (intraflagellar transport 88)
- Jun (Jun proto-oncogene, AP-1 transcription factor subunit)
- Katnb1 (katanin p80 (WD40-containing) subunit B 1)
- Kif20b (kinesin family member 20B)
- Kif2a (kinesin family member 2A)
- Lmnb2 (lamin B2)
- Lrp2 (low density lipoprotein receptor-related protein 2)
- Lrp6 (low density lipoprotein receptor-related protein 6)
- Lynx1 (Ly6/neurotoxin 1)
- Man2b1 (mannosidase 2, alpha B1)
- Mecom (MDS1 and EVI1 complex locus)
- Psap (prosaposin)
- Mtf1 (metal response element binding transcription factor 1)
- Mtor (mechanistic target of rapamycin kinase)
- Napa (N-ethylmaleimide sensitive fusion protein attachment protein alpha)
- Neurog2 (neurogenin 2)
- Nkx2-1 (NK2 homeobox 1)
- Nsdhl (NAD(P) dependent steroid dehydrogenase-like)
- Otx2 (orthodenticle homeobox 2)
- Pax6 (paired box 6)
- Pdpk1 (3-phosphoinositide dependent protein kinase 1)
- Pgap1 (post-GPI attachment to proteins 1)
- Rax (retina and anterior neural fold homeobox)
- Psen1 (presenilin 1)
- Ptpn6 (protein tyrosine phosphatase, non-receptor type 6)
- Rdh10 (retinol dehydrogenase 10 (all-trans))
- Rest (RE1-silencing transcription factor)
- Rpgrip1l (Rpgrip1-like)
- S1pr1 (sphingosine-1-phosphate receptor 1)
- Scube1 (signal peptide, CUB domain, EGF-like 1)
- Sema6a (sema domain, transmembrane domain (TM), and cytoplasmic domain, (semaphorin) 6A)
- Shh (sonic hedgehog signaling molecule)
- Ski (ski proto-oncogene)
- Smarcc1 (SWI/SNF related BAF chromatin remodeling complex subunit C1)
- Sod2 (superoxide dismutase 2, mitochondrial)
- Sptan1 (spectrin alpha, non-erythrocytic 1)
- Ss18l1 (SS18, nBAF chromatin remodeling complex subunit like 1)
- Tbr1 (T-box brain transcription factor 1)
- Tcof1 (treacle ribosome biogenesis factor 1)
- Tfap2a (transcription factor AP-2, alpha)
- Tiam1 (T cell lymphoma invasion and metastasis 1)
- Tulp3 (TUB like protein 3)
- Vangl2 (VANGL planar cell polarity 2)
- Wnt1 (WNT family member 1)
- Zfp423 (zinc finger protein 423)
- Zic3 (zinc finger protein of the cerebellum 3)
